Organism: Xenopus laevis
Source: Gene Ontology annotations
Aspect: biological process
Evidence codes: IDA direct assay; IEP expression pattern

Genes annotated directly (2):
- c-answer.L (cold-blooded animal-specific wound epithelium receptor-binding protein L homeolog): acts upstream of or within positive effect, IEP PMID:31644900
- p2ry11.L (purinergic receptor P2Y, G-protein coupled, 11 L homeolog): acts upstream of or within, IDA PMID:17977530

Further genes annotated to more specific terms (7):
- adora3.3.L (adenosine A3 receptor gene 3 L homeolog)
- adora2a.L (adenosine A2a receptor L homeolog)
- adora2b.L (adenosine A2b receptor L homeolog)
- adora1.S (adenosine A1 receptor S homeolog)
- adora2a.S (adenosine A2a receptor S homeolog)
- adora1.L (adenosine A1 receptor L homeolog)
- adora2b.S (adenosine A2b receptor S homeolog)

GO term: purinergic nucleotide receptor signaling pathway
The series of molecular signals initiated by an extracellular purine nucleotide binding to its receptor, and ending with the regulation of a downstream cellular process, e.g. transcription.
Identifier: GO:0035590
Synonyms: purinergic nucleotide receptor signalling pathway
Parent terms: is a cell surface receptor signaling pathway
Child terms with annotated genes: G protein-coupled purinergic receptor signaling pathway (7)
